# protein N-acetylglucosaminyltransferase activity

Organism: Homo sapiens
Source: miEAA, miRPathDB GO Molecular function mature

microRNAs (1):
- hsa-miR-4694-3p
